Microscopic Polyarteritis
Homo sapiens, DisGeNET, all sources

UMLS: C2347126
Class: Disease or Syndrome

Score 0.1 to 0.3 (3):
MPO, PRTN3, WG

Score below 0.1, mostly text-mined (74):
- GYPA (glycophorin A (MNS blood group))
- HLA-DRB1 (major histocompatibility complex, class II, DR beta 1)
- TNF (tumor necrosis factor)
- RBM45 (RNA binding motif protein 45)
- COL9A2 (collagen type IX alpha 2 chain)
- HLA-DPB1 (major histocompatibility complex, class II, DP beta 1)
- IL1B (interleukin 1 beta)
- ITGB2 (integrin subunit beta 2)
- ACLY (ATP citrate lyase)
- ACR (acrosin)
- ALB (albumin)
- ALPP (alkaline phosphatase, placental)
- ATF3 (activating transcription factor 3)
- ATHS (atherosclerosis susceptibility (lipoprotein associated))
- CCND1 (cyclin D1)
- C5 (complement C5)
- C5AR1 (complement C5a receptor 1)
- MS4A1 (membrane spanning 4-domains A1)
- CD40LG (CD40 ligand)
- CFTR (CF transmembrane conductance regulator)
- CSF2 (colony stimulating factor 2)
- CTLA4 (cytotoxic T-lymphocyte associated protein 4)
- DEFA4 (defensin alpha 4)
- ELK3 (ETS transcription factor ELK3)
- EPHB1 (EPH receptor B1)
- FBL (fibrillarin rRNA 2'-O-methyltransferase)
- FCGR2A (Fc gamma receptor IIa)
- FCGR3B (Fc gamma receptor IIIb)
- FCN1 (ficolin 1)
- HLA-DRB4 (major histocompatibility complex, class II, DR beta 4)
- IGFBP2 (insulin like growth factor binding protein 2)
- IGFBP4 (insulin like growth factor binding protein 4)
- IL2 (interleukin 2)
- CXCL8 (C-X-C motif chemokine ligand 8)
- IL10 (interleukin 10)
- ITPA (inosine triphosphatase)
- KIR2DS1 (killer cell immunoglobulin like receptor, two Ig domains and short cytoplasmic tail 1)
- KIR2DS3 (killer cell immunoglobulin like receptor, two Ig domains and short cytoplasmic tail 3)
- KIR3DL1 (killer cell immunoglobulin like receptor, three Ig domains and long cytoplasmic tail 1)
- KIR3DL2 (killer cell immunoglobulin like receptor, three Ig domains and long cytoplasmic tail 2)
- KIR3DS1 (killer cell immunoglobulin like receptor, three Ig domains and short cytoplasmic tail 1)
- LCN2 (lipocalin 2)
- LIF (LIF interleukin 6 family cytokine)
- MDK (midkine)
- MLH1 (mutL homolog 1)
- MMP11 (matrix metallopeptidase 11)
- PAK1 (p21 (RAC1) activated kinase 1)
- SERPINA1 (serpin family A member 1)
- PIK3CG (phosphatidylinositol-4,5-bisphosphate 3-kinase catalytic subunit gamma)
- PML (PML nuclear body scaffold)
- PMS1 (PMS1 homolog 1, mismatch repair system component)
- SLC6A2 (solute carrier family 6 member 2)
- SLPI (secretory leukocyte peptidase inhibitor)
- TGFA (transforming growth factor alpha)
- TLR2 (toll like receptor 2)
- TLR3 (toll like receptor 3)
- BANF1 (barrier to autointegration nuclear assembly factor 1)
- CXCR6 (C-X-C motif chemokine receptor 6)
- CCL27 (C-C motif chemokine ligand 27)
- LILRA1 (leukocyte immunoglobulin like receptor A1)
- LILRA2 (leukocyte immunoglobulin like receptor A2)
- GCA (grancalcin)
- ATRNL1 (attractin like 1)
- PTPN22 (protein tyrosine phosphatase non-receptor type 22)
- PDLIM3 (PDZ and LIM domain 3)
- SLCO1B3 (solute carrier organic anion transporter family member 1B3)
- TLR9 (toll like receptor 9)
- KRT20 (keratin 20)
- FEV (FEV transcription factor, ETS family member)
- NAT10 (N-acetyltransferase 10)
- SEMA6A (semaphorin 6A)
- CXCL16 (C-X-C motif chemokine ligand 16)
- ASRGL1 (asparaginase and isoaspartyl peptidase 1)
- TRAP
